GO term: perinuclear endoplasmic reticulum lumen
Species: Canis lupus familiaris
Database: Gene Ontology annotations
Description: The volume enclosed by the membranes of the perinuclear endoplasmic reticulum.
Identifier: GO:0099020
Parent terms: is a endoplasmic reticulum lumen; part of perinuclear endoplasmic reticulum
Aspect: cellular component
Evidence codes: IEA electronic annotation; ISS sequence or structural similarity

Genes annotated directly (1):
- CLU (clusterin): located in, IEA; ISS
